Organism: Drosophila melanogaster
Source: Gene Ontology annotations
Aspect: molecular function
Evidence codes: IBA biological aspect of ancestor; IDA direct assay; IEA electronic annotation

Genes annotated directly (2):
- CG17294 (uncharacterized protein): enables, IEA
- Nurf-38 (Nucleosome remodeling factor - 38kD): enables, IDA PMID:9784495; IEA; IBA

GO term: inorganic diphosphate phosphatase activity
Catalysis of the reaction: diphosphate + H2O = H+ + 2 phosphate.
Identifier: GO:0004427
Synonyms: inorganic diphosphatase activity
Parent terms: is a pyrophosphatase activity
